FERMT1 (Homo sapiens): relations recorded in curated interaction databases

FERMT1 interacts with ABRAXAS2 (BioGRID) [PMID 33961781]; AGPAT1 (BioGRID) [PMID 33961781]; C1QTNF1 (BioGRID) [PMID 33961781]; CACYBP (BioGRID) [PMID 26344197]; CDC5L (IntAct/BioGRID) [PMID 20467437]; CDH1 (BioGRID) [PMID 25468996]; E2F1 (IntAct) [PMID 34591642]; ELOB (BioGRID) [PMID 26344197]; FERMT2 (IntAct/BioGRID) [PMID 28514442, 33961781]; FERMT3 (IntAct/BioGRID) [PMID 28514442, 33961781]; IARS2 (BioGRID) [PMID 35831314]; IFIT5 (BioGRID) [PMID 35831314]; ILK (BioGRID) [PMID 25086068]; ITGB1 (BioGRID) [PMID 25086068]; ITPA (IntAct/BioGRID) [PMID 28514442, 33961781]; KRAS (BioGRID) [PMID 30639242]; LAMP1 (IntAct/BioGRID) [PMID 29568061]; MAGI3 (IntAct/BioGRID) [PMID 28514442, 33961781]; MAPK8 (BioGRID) [PMID 35831314]; MKI67 (IntAct/BioGRID) [PMID 26949251]; MYC (BioGRID) [PMID 29467282]; PARVA (BioGRID) [PMID 25086068]; RNASEH2B (BioGRID) [PMID 26344197]; SAR1B (BioGRID) [PMID 35844135]; SBDS (BioGRID) [PMID 26344197].
FERMT1 interacts with SKIC2 (BioGRID) [PMID 26344197]; SKIC3 (BioGRID) [PMID 26344197]; SMAD4 (BioGRID) [PMID 31932471]; SNW1 (IntAct/BioGRID) [PMID 20467437]; SRPK1 (HPRD) [PMID 9472028]; SSUH2 (BioGRID) [PMID 33961781]; TARS3 (IntAct/BioGRID) [PMID 28514442, 33961781]; USP14 (BioGRID) [PMID 35831314]; XPO1 (BioGRID) [PMID 26673895].